Organism: Canis lupus familiaris
Source: Gene Ontology annotations
Aspect: molecular function
Evidence codes: IBA biological aspect of ancestor; IEA electronic annotation

Genes annotated directly (2):
- A0A8I3NFJ8: enables, IBA; IEA
- KCND2 (potassium voltage-gated channel subfamily D member 2): enables, IBA; IEA

GO term: voltage-gated monoatomic ion channel activity involved in regulation of postsynaptic membrane potential
Any voltage-gated ion channel activity that is involved in regulation of postsynaptic membrane potential.
Identifier: GO:1905030
Synonyms: voltage gated ion channel activity involved in regulation of post-synaptic membrane potential; voltage gated ion channel activity involved in regulation of postsynaptic membrane potential; voltage-dependent ion channel activity involved in regulation of post-synaptic membrane potential; voltage-dependent ion channel activity involved in regulation of postsynaptic membrane potential; voltage-gated ion channel activity involved in regulation of post-synaptic membrane potential
Parent terms: is a voltage-gated monoatomic ion channel activity
